Relations of Homo sapiens SH3GL3 in MSigDB transcription factor motif sets, through Pathway Commons

SH3GL3 has its expression controlled by EGR1; EGR2; EGR3; EGR4; FOXC1; FOXF2; FOXO1; FOXO4; PAX5; PAX8; POU2F1; RFX1.